# NHLH1 (nescient helix-loop-helix 1)

Organism: Homo sapiens
Source: ChEA3, Enrichr query co-occurrence library
Content: the 300 genes that most often appear with the factor in gene lists submitted for enrichment analysis

Co-occurring genes (298):
INSM1, CACNA1A, NEUROD1, EGR1, FZD9, NHLH2, FOS, BHLHE40, CNTN2, DDR2, EBF3, NPPC, PKMYT1, ATF3, NR2F1, CXCR4, SOX11, EBF1, AURKB, ST18, NEUROD4, HES6, NNAT, DCX, NCOA3,
ELAVL4, PAX6, POU4F1, DLL3, MYC, PCDH8, HES5, CRMP1, NEUROG2, DLEC1, CHD6, EGR2, NEFM, NR4A2, ASCL1, ESRRG, MFNG, RGS16, DPYSL2, NR2F2, OLFM1, JUN, DLL1, ELAVL3, PROX1,
LHX9, MRTFA, FOSB, NEUROG1, DACH1, DCC, HEY1, LGALSL, SERPINB8, TGFB2, TFAP2B, DDIT4, BCL11A, TINAGL1, SPOCK2, BTG2, LHX2, SSTR2, MEIS2, BHLHE22, TAGLN3, HOOK2, CPLX2, SLC1A2, PTP4A3,
ONECUT2, CELF3, KLF4, LHX3, MAFB, LPAR1, KCNH4, PLXNA2, CHGA, IGFBPL1, RCOR2, ASIC4, KIF21B, LHFPL3, FOXJ1, CDH19, KLHDC8A, NR4A3, SOX9, NR5A1, POU3F2, NEUROD2, NELL2, RXRG, SOX2,
CDH23, GAP43, PXDN, RASD2, RHBDL3, GADD45G, ID1, NGFR, RPRM, CHGB, ZIC1, MEIS1, DPYSL3, CDKN1A, MYCN, TCF7L2, POU3F3, LMO1, INA, PAX3, SNAP25, SCRT2, NFIA, RUNX1T1, LEF1,
SRRM4, GFI1, STMN2, PLAGL1, IGFBP5, FOSL2, PLPPR3, SYT13, BACH2, MIAT, RFX4, GLI2, SNAI1, ISL1, ZIC2, ZEB1, VIM, E2F2, IGFBP2, EYA2, BDNF, OLIG3, NEFL, GATD3, RGS18,
HHAT, ATP1A3, ADGRG1, RTN1, MAP1B, EGR3, EPHA4, VANGL2, THBS1, ENC1, ID4, PBX1, NR4A1, IGSF9, TNC, CADPS2, ST8SIA2, CNTFR, LHX4, MSX1, NEUROD6, TUBB3, FAM78B, MYB, KIF5A,
CCN2, MFAP4, RARA, CDKN1C, EYA1, ID3, POU2F2, EFNA2, FRZB, MELTF, JUNB, NFASC, ELAVL2, BCL11B, EPHA3, MYOG, CELSR2, CCN1, SCUBE1, TFAP2A, ZFHX4, SLC7A11, SYP, GDAP1L1, VSIG2,
KIT, NCAM1, DLK1, TUBB2B, COL2A1, FMO4, GATA3, NFIB, TPPP3, NRN1, FST, BARHL1, ZBTB18, CACNA1E, CADM3, SLC6A2, DUSP4, LRIG1, CELSR1, TGIF1, ATP2B4, TEAD1, NFIX, ZBTB16, POU3F1,
CRABP1, ETV4, RUNX2, SYT2, TBR1, KCNC1, LGALS12, E2F1, OTX2, ELF3, ECEL1, ROBO3, ZIC4, VCAN, SLIT3, TUBA4A, PCDHA@, DPYSL5, TTYH1, L1CAM, NOL3, BATF3, HEY2, TCF7L1, EBF2,
CENPF, SMPD3, RUNDC3A, RBM24, WNT7B, TMCC2, RGS4, KIF5C, DISP3, NPTX2, CREB5, SOX5, CCND2, SOX6, STMN4, SYT4, POLR2D, DNER, PRRX1, PLCH2, SOX1, MGAT5B, NFIL3, METAP2, MDGA1,
TMEM163, SCG2, LMO2, FGFR3, ADD2, CORO2B, NRCAM, LYPD1, MYCL, SMAD3, PHF21B, COL3A1, HECA, S100G, NCAN, SYT7, NMNAT2, CRABP2, CUX2, DUSP6, BCL6, CBFA2T3, SCN3A
